# Increased tendency to bruise

Organism: Homo sapiens
Source: DisGeNET, all sources
Class: Finding

Score 0.1 to 0.3 (133):
- ACTA2 (actin alpha 2, smooth muscle)
- AEBP1 (AE binding protein 1)
- FAS (Fas cell surface death receptor)
- FASLG (Fas ligand)
- ABCC6 (ATP binding cassette subfamily C member 6)
- ATP7A (ATPase copper transporting alpha)
- ATP7B (ATPase copper transporting beta)
- ATRX (ATRX chromatin remodeler)
- BRAF (B-Raf proto-oncogene, serine/threonine kinase)
- C1R (complement C1r)
- C1S (complement C1s)
- CASP10 (caspase 10)
- RUNX1 (RUNX family transcription factor 1)
- SCARB2 (scavenger receptor class B member 2)
- LYST (lysosomal trafficking regulator)
- CLCN7 (Cl-/H+ antiporter 7)
- COL1A1 (collagen type I alpha 1 chain)
- COL1A2 (collagen type I alpha 2 chain)
- COL3A1 (collagen type III alpha 1 chain)
- COL5A1 (collagen type V alpha 1 chain)
- COL5A2 (collagen type V alpha 2 chain)
- ELN (elastin)
- ETV6 (ETS variant transcription factor 6)
- F2 (coagulation factor II, thrombin)
- F5 (coagulation factor V)
- F7 (coagulation factor VII)
- F8 (coagulation factor VIII)
- F10 (coagulation factor X)
- F13A1 (coagulation factor XIII A chain)
- F13B (coagulation factor XIII B chain)
- FANCA (FA complementation group A)
- FANCC (FA complementation group C)
- FANCD2 (FA complementation group D2)
- FANCE (FA complementation group E)
- FBN1 (fibrillin 1)
- FOXE3 (forkhead box E3)
- FLNA (filamin A)
- GATA1 (GATA binding protein 1)
- GATA2 (GATA binding protein 2)
- GBA1 (glucosylceramidase beta 1)
- GGCX (gamma-glutamyl carboxylase)
- GNAS (GNAS complex locus)
- GP1BA (glycoprotein Ib platelet subunit alpha)
- GP1BB (glycoprotein Ib platelet subunit beta)
- GP9 (glycoprotein IX platelet)
- GSN (gelsolin)
- HBA1 (hemoglobin subunit alpha 1)
- HBA2 (hemoglobin subunit alpha 2)
- HPS1 (HPS1 biogenesis of lysosomal organelles complex 3 subunit 1)
- ITGA2 (integrin subunit alpha 2)
- ITGA2B (integrin subunit alpha 2b)
- ITGB3 (integrin subunit beta 3)
- JAK2 (Janus kinase 2)
- KRT5 (keratin 5)
- KRT14 (keratin 14)
- LOX (lysyl oxidase)
- SMAD3 (SMAD family member 3)
- MAT2A (methionine adenosyltransferase 2A)
- MPL (MPL proto-oncogene, thrombopoietin receptor)
- MYH9 (myosin heavy chain 9)
- MYH11 (myosin heavy chain 11)
- MYLK (myosin light chain kinase)
- NFIX (nuclear factor I X)
- NPM1 (nucleophosmin 1)
- NUMA1 (nuclear mitotic apparatus protein 1)
- ENPP1 (ectonucleotide pyrophosphatase/phosphodiesterase 1)
- PLAU (plasminogen activator, urokinase)
- PLEC (plectin)
- SERPINF2 (serpin family F member 2)
- PLOD1 (procollagen-lysine,2-oxoglutarate 5-dioxygenase 1)
- PML (PML nuclear body scaffold)
- PRKACA (protein kinase cAMP-activated catalytic subunit alpha)
- PRKAR1A (protein kinase cAMP-dependent type I regulatory subunit alpha)
- PRKCD (protein kinase C delta)
- PRKG1 (protein kinase cGMP-dependent 1)
- PTPN11 (protein tyrosine phosphatase non-receptor type 11)
- RARA (retinoic acid receptor alpha)
- RIT1 (Ras like without CAAX 1)
- STAT3 (signal transducer and activator of transcription 3)
- STAT5B (signal transducer and activator of transcription 5B)
- TBXA2R (thromboxane A2 receptor)
- TBXAS1 (thromboxane A synthase 1)
- TGFB2 (transforming growth factor beta 2)
- TGFB3 (transforming growth factor beta 3)
- TGFBR1 (transforming growth factor beta receptor 1)
- TGFBR2 (transforming growth factor beta receptor 2)
- TNFRSF1A (TNF receptor superfamily member 1A)
- TNXB (tenascin XB)
- VWF (von Willebrand factor)
- WAS (WASP actin nucleation promoting factor)
- WIPF1 (WAS/WASL interacting protein family member 1)
- ZBTB16 (zinc finger and BTB domain containing 16)
- MFAP5 (microfibril associated protein 5)
- GFI1B (growth factor independent 1B transcriptional repressor)
- TNFSF11 (TNF superfamily member 11)
- CDK13 (cyclin dependent kinase 13)
- PLOD3 (procollagen-lysine,2-oxoglutarate 5-dioxygenase 3)
- AIP (AHR interacting HSP90 co-chaperone)
- USP8 (ubiquitin specific peptidase 8)
- FCGR2C (Fc gamma receptor IIc (gene/pseudogene))
- ADAMTS2 (ADAM metallopeptidase with thrombospondin type 1 motif 2)
- TMEM94 (transmembrane protein 94)
- RASGRP1 (RAS guanyl releasing protein 1)
- TCIRG1 (T cell immune regulator 1, ATPase H+ transporting V0 subunit a3)
- PRDM5 (PR/SET domain 5)
- HPS5 (HPS5 biogenesis of lysosomal organelles complex 2 subunit 2)
- ANKRD26 (ankyrin repeat domain 26)
- NBEAL2 (neurobeachin like 2)
- SIK3 (SIK family kinase 3)
- SNX10 (sorting nexin 10)
- PDE11A (phosphodiesterase 11A)
- GP6 (glycoprotein VI platelet)
- RIN2 (Ras and Rab interactor 2)
- TET2 (tet methylcytosine dioxygenase 2)
- BCOR (BCL6 corepressor)
- FKBP14 (FKBP prolyl isomerase 14)
- CDH23 (cadherin related 23)
- P2RY12 (purinergic receptor P2Y12)
- NABP1 (nucleic acid binding protein 1)
- TBL1XR1 (TBL1X/Y related 1)
- ARMC5 (armadillo repeat containing 5)
- HPS6 (HPS6 biogenesis of lysosomal organelles complex 2 subunit 3)
- SLC2A10 (solute carrier family 2 member 10)
- FIP1L1 (factor interacting with PAPOLA and CPSF1)
- DTNBP1 (dystrobrevin binding protein 1)
- HPS3 (HPS3 biogenesis of lysosomal organelles complex 2 subunit 1)
- ZNF469 (zinc finger protein 469)
- HPS4 (HPS4 biogenesis of lysosomal organelles complex 3 subunit 2)
- SLC39A13 (solute carrier family 39 member 13)
- CHST14 (carbohydrate sulfotransferase 14)
- SLFN14 (schlafen family member 14)
- IRF2BP2 (interferon regulatory factor 2 binding protein 2)
- BLOC1S3 (biogenesis of lysosomal organelles complex 1 subunit 3)

UMLS: C0423798
